HGC-27_cell
Homo sapiens, Enrichr library Jensen TISSUES

Set type: genes or proteins expressed in a tissue or cell type
Resource: http://tissues.jensenlab.org/

Genes (12):
EIF5A2, LINC00663, GACAT2, SNX9, UNG, RNF180, MIR644A, SRPX, SUN1, GPR34, FAF1, TIPE2
